# regulation of phospholipid translocation

Organism: Saccharomyces cerevisiae S288C
Source: Gene Ontology annotations
Aspect: biological process
Evidence codes: IGI genetic interaction

Any process that modulates the frequency, rate or extent of the translocation, or flipping, of phospholipid molecules from one monolayer of a membrane bilayer to the opposite monolayer.

Genes annotated directly (3):
- SNG1 (Sng1p): involved in, IGI with NCE102 PMID:27033517
- OPT2 (Opt2p): involved in, IGI with LEM3 PMID:25359886
- NCE102 (Nce102p): involved in, IGI with SNG1 PMID:27033517

Further genes annotated to more specific terms (3):
- FPK1 (serine/threonine protein kinase FPK1)
- YPK1 (serine/threonine protein kinase YPK1)
- SFK1 (Sfk1p)

Identifier: GO:0061091
Parent terms: is a regulation of cellular component organization; is a regulation of membrane lipid distribution; is a regulation of phospholipid transport
Regulates: regulates phospholipid translocation
Child terms with annotated genes: positive regulation of phospholipid translocation (1); negative regulation of phospholipid translocation (2)
